other organism cell membrane
Canis lupus familiaris, Gene Ontology annotations

The cell membrane of a secondary organism with which the first organism is interacting.

Identifier: GO:0044218
Parent terms: is a other organism part
Aspect: cellular component
Evidence codes: IEA electronic annotation

Genes annotated directly: is active in, IEA (5):
C8G C8A C7 C8B C9
